Curated Gene Ontology annotations of one organism
Evidence codes: ISS sequence or structural similarity

extracellular region (cellular component, GO:0005576)
- C5H431 (Genome polyprotein): located in, ISS

host cell cytoplasm (cellular component, GO:0030430)
- C5H431: located in, ISS

host cell endoplasmic reticulum membrane (cellular component, GO:0044167)
- C5H431: located in, ISS

host cell nucleus (cellular component, GO:0042025)
- C5H431: located in, ISS

virion membrane (cellular component, GO:0055036)
- C5H431: located in, ISS

Organism: Wesselsbron virus
